# T cell mediated immunity

Organism: Homo sapiens
Source: miEAA, miRPathDB GO Biological process mature

microRNAs (6):
hsa-miR-146a-5p, hsa-miR-200c-3p, hsa-miR-21-5p, hsa-miR-26a-5p, hsa-miR-595, hsa-miR-875-5p
